Transcription factor: NR3C1 (nuclear receptor subfamily 3 group C member 1) (part 3 of 10)
Species: Homo sapiens
Database: UniBind robust binding sites
Method: ChIP-seq peaks with a well-placed motif match, within 1000 bases of a transcription start site; from most of the collection's experiments

Genes with a site, most supported first, continued:
ENSG00000289322, AP001053.1, IL17RA, KLHL22, LZTR1, AC002470.1, TUBA3GP, ENSG00000275361, BCR, BCRP8, LRP5L, CCDC117, Z93930.3, ZNRF3, ENSG00000279699, PISD, MICALL1, ENSG00000284554, AL031590.1, RPL3, SNORD43, ST13, XPNPEP3, ATP5MGL, ENSG00000273272,
TRNT1, ZNF385D, ZNF385D-AS2, NGLY1, NKTR, ZBTB47, LOC124906232, ANO10, KLHDC8B, LINC03143, ENSG00000285685, PBRM1, PTPRG, PRICKLE2, ROBO1, STX19, RPL24, ENSG00000244652, ENSG00000239455, AC117509.1, RMP64, NEPRO-AS1, ENSG00000239280, ARHGAP31, LRRC58,
BTNL12P, RABL3, FAM162A, MIX23, DAGARR, PPP2R3A, PLSCR1, CP, SIAH2, ENSG00000289005, AC068985.1, SLITRK3, ENSG00000286695, AC026316.2, NLGN1-AS1, LOC105374235, PIK3CA-DT, DCUN1D1, RFC4, MIR28, XXYLT1-AS1, XXYLT1, TFRC, PCYT1A, DRC9,
SLC49A3, AC139887.1, WDR1, LOC107986178, CC2D2A, DTHD1, KLF3, ENSG00000231160, TLR6, LIAS, RPL9, NFXL1, ENSG00000215110, ENSG00000249956, USO1, NUP54, ENSG00000286074, SCARB2, CCNI, ENSG00000289496, PKD2, RNU6-1298P, DKK2, SGMS2, RPL34,
RPL34-DT, LOC124900187, ENSG00000289869, ELF2, CLGN, TRIM2, ENSG00000271538, LOC124900931, NSUN2, SRD5A1, SEMA5A, SNHG18, DAP, DAP-DT, LINC02223, DAB2, HMGCS1, PARP8, PELO-AS1, ENSG00000287367, LINC02225, ENSG00000215006, PTCD2, FCHO2, PDE8B,
ENSG00000251366, ATG10, AC074131.1, AC026780.1, RHOBTB3, LNPEP, SNORA13, TRIM36, AC114311.1, PRDM6, PRDM6-AS1, PHAX, DDX46, ANKHD1-DT, ANKHD1, ANKHD1-EIF4EBP3, MIR6831, FGF1, ARHGAP26-AS1, KCTD16, ADRB2, SH3TC2, MIR584, SH3TC2-DT, RPS14,
CLMAT3, AC091962.1, AC091979.2, ATP6V0E1, AC034213.1, TRIM52, ENSG00000248275, F13A1, ENSG00000285219, TFAP2A, CMAHP, H4C2, H2BC11, H2AC11, H2BC17, H2AC17, RPP21, ZDHHC20P2, DDX39B, DDX39B-AS1, CLIC1, ENSG00000289637, ZBTB12, PFDN6, WDR46,
RGL2, AL359475.1, UBR2, CUL9, MRPS18A, RUNX2, TMEM14A, SLC25A6P6, OGFRL1, ME1, MAP3K7, LOC105377953, LINC02518, EPB41L2, SLC2A12, ENSG00000290029, ABRACL, SF3B5, ZC3H12D, LRP11, AL590867.1, EZR, CCR6, AL121935.1, AC072054.1,
AC092428.1, AP5Z1, FSCN1, SNORA80D, SNORD93, GPNMB, GSDME, ENSG00000234999, ENSG00000289053, MATCAP2, ANLN, ELMO1, LINC01449, ENSG00000290065, LOC124901619, FASTKD4, DDC-AS1, ENSG00000289108, ASL, RABGEF1P1, KCTD7, ENSG00000284461, LOC100996437, NSUN5, EIF4H,
DBF4, SLC25A40, SLC25A13, LINC02577, DOCK4, FOXP2, MET, RNA5SP241, SND1, ENSG00000240790, SSMEM1, CREB3L2, RPL17P28, DENND2A, ZYX, FAM131B-AS2, AC006967.2, ENSG00000288985, TRMT9B, MTUS1-DT, REEP4, SORBS3, EPHX2, EXTL3-AS1, ENSG00000219491,
NSD3, AC087623.2, LETM2, ENSG00000271938, AC103843.1, THAP1, ENSG00000286837, LINC00293, SDCBP, HNF4G, UQCRB, MTERF3, POLR2K, LOC124901990, YWHAZ, RPL5P24, EIF3H, HAS2-AS1, NDUFB9, TATDN1, ENSG00000289316, TRAPPC9, KANK1-AS1, AL137071.1, KDM4C,
AL591222.1, IFNE, MIR31HG, ENSG00000277653, LINC01239, IFT74, VCP, CCDC107, RMRP, TPM2, ENSG00000286916, ENSG00000287800, TLE4, AL161447.2, LINC03062, NR4A3, SMC2, HSDL2, RPL35, SLC25A25, ZER1, ENSG00000224988, AL157938.4, GFI1B, DBH-AS1,
LOC124902301, DNLZ, NALT1, LRRC26, MIR3621, P2RY8, ARSD, EIF1AX-AS1, ENSG00000231011, EIF2S3, ZNF41, ENSG00000196741, SMC1A, RIBC1, SPIN4, RNU6-394P, MAGT1, PGK1, KLHL4, MIR548M, SRPX2, ARMCX3, ARMCX5, ARMCX5-GPRASP2, FCF1P4,
RHOXF1P2, FIRRE, ENSG00000272438, RNF223, AL139287.1, AL031848.2, PER3, ENSG00000233268, RNU5E-4P, MIIP, VPS13D, DHRS3, ENSG00000288927, UBR4, TMCO4, ENSG00000226664, LINC02596, C1QB, ELOA, MIR4425, PAQR7, TRIM63, EYA3, AL137027.1, MNMIP1,
AC093151.8, AC099795.1, MAST2, ENSG00000232467, EFCAB14, AL050343.2, CDCP2, LEPR, PDE4B, ZRANB2-DT, ENSG00000288543, LINC01555, LPAR3, MIR4423, AC092807.2, GBP1, PRMT6, TAF13, ELAPOR1, RHOC, MAGI3, HIPK1, HIPK1-AS1, NRAS, AL136376.1,
TTF2, LOC124904634, RNVU1-8, CA14, AC242988.1, MRPS21, SETDB1, S100A6, ILF2, CRTC2, RAB13, ENSG00000285641, UBE2Q1, ADAR, TRIM46, KRTCAP2, MTX1, MIR9-1HG, CD1D, ENSG00000228917, UAP1, ENSG00000259788, TBX19, ENSG00000231905, TOR1AIP1,
AL353708.3, LINC01699, TPR, ODR4, GLRX2, CDC73, DDX59, DDX59-AS1, ENSG00000223396, KDM5B, ENSG00000224671, PIK3C2B, NUCKS1, G0S2, AL360013.2, BROX, CAPN8, LBR, PARP1, IBA57, AL160004.1, LYST, LGALS8, AL662889.1, SPMIP3,
DESI2, OR2B11, WDR37, IDI1, ENSG00000278419, ENSG00000287023, NET1, ASB13, TAF3, MCM10, MINDY3, RSU1, LOC105376435, BMI1, ENSG00000228667, RNU2-24P, SVIL-AS1, LOC105376473, LYZL2, ZNF438, ARHGAP12, ITGB1, AL121748.1, GPRIN2, RPS6P14,
ARHGAP22, ASAH2B, ENSG00000122872, LRRC20, PSAP, USP54, ZCCHC24, AL512662.2, ANKRD22, MIR107, CPEB3, MARCHF5, KIF11, PLCE1, ENTPD1-AS1, LCOR, HOGA1, ENSG00000249967, NOLC1, PITX3, SMNDC1, RPL17P36, SEC23IP, AC063960.1, TEX36,
LOC283038, ZNF511-PRAP1, IRF7, RPLP2, PGAP2, TMEM41B, LYVE1, ENSG00000255270, BBOX1, LIN7C, BDNF-AS, BDNF, QSER1, NAT10, ENSG00000255300, AC010768.2, OR5BC1P, ZFP91, OOSP3, TMEM258, FEN1, MIR611, SCGB1D2, AP001363.2, ENSG00000255508,
SNHG1, SNORD25, SNORD27, SNORD26, ATL3, MEN1, EHD1, ENSG00000290026, FOSL1, PC, GSTP1, ENSG00000239559, KMT5B, FADD, NADSYN1, FAM86C1P, ENSG00000291186, ANAPC15, CLPB, ATG16L2, ENSG00000285693, ENSG00000256347, ALG8, KCTD21-AS1, GAB2,
TMEM126A, TYR, ENSG00000279056, ENSG00000279304, SESN3, MTMR2, MAML2, CUL5, AP003307.1, NPAT, ATM, USP28, ENSG00000254678, ENSG00000255377, FYRD1, HYLS1, LOC101929538, ENSG00000256721, FKBP4, THCAT155, ENSG00000283138, TIGAR, C12orf57, RNU7-1, U47924.2,
LINC00612, A2M-AS1, LOC105369728, ENSG00000291107, DDX47, ATF7IP, PLEKHA5, SOX5, SOX5-AS1, SSPN, SINHCAF, AMN1, AMN1-AS1, ENSG00000257718, PDZRN4, AC012038.1, PLEKHA8P1, ENSG00000289229, AMIGO2, LOC124900322, AC121338.2, TUBA1B, AC068987.3, RARG, HOXC4,
COPZ1, BLOC1S1, ZC3H10, LOC390332, DCTN2, TSPAN8, GLIPR1L2, ENSG00000257497, OSBPL8, ENSG00000257526, CSRP2, KITLG, LOC105369885, DCN, ENSG00000257345, PLXNC1, AC073655.3, ENSG00000289510, LTA4H, AC007513.1, NEDD1, SCYL2, DEPDC4, GLT8D2, POLR3B,
VHRT, DDX54, RITA1, SPRING1, PRKAB1-AS1, RPLP0, PXN-AS1, RNU4-1, TRIAP1, GATC, P2RX4, RNF34, MLXIP, B3GNT4, ENSG00000178882, UBC, MIR5188, STX2, ZNF605, LOC124903064, LATS2, MICU2, MIPEP, PCOTH, C1QTNF9B,
RPL21, ENSG00000234772, ENSG00000275294, UBL3, ENSG00000232117, LINC00426, ENSG00000236094, DCLK1, SMIM2-AS1, ENSG00000223724, INTS6-AS1, AL160254.1, RNY3P7, SPRY2, ERCC5, ING1, ENSG00000225870, F10, LINC00454, LINC00452, PNP, LOC100129923, SUPT16H, LOC107984643, TRAV39,
DAD1, ENSG00000258175, AP4S1, STRN3, BAZ1A, ERO1A, AL365295.2, PSMA3-AS1, ESR2, AL161756.1, ZBTB25, ZBTB1, DCAF5, SLC39A9, ERH, ENSG00000258689, BBOF1, ENTPD5, CIPC, ENSG00000259164, ADCK1, CEP128, AL049775.3, SPATA7, RNU7-30P,
BTBD7, UNC79, OTUB2, SERPINA4, SERPINA5, SETD3, ENSG00000223403, LINC02285, LOC124903386, ZNF839, TRAF3, LINC00605, BAG5, COA8, ENSG00000256500, ENSG00000279140, CEP170B, IGHD2-2, IGHV3-22, IGHV4-80, TUBGCP5, ATP10A, ENSG00000276107, GCHFR, NDUFAF1,
AC073657.1, RNU6-188P, MAP1A, AC091074.2, CYP19A1, GLDN, CCPG1, PIERCE2, TCF12, ENSG00000285253, TCF12-DT, AC018904.2, GCNT3, ICE2, RORA-AS1, MIR190A, SNX1, AC013553.3, SNAPC5, MIR4512, SMAD3-AS1, AAGAB, IQCH-AS1, TLE3, ENSG00000259532,
KRT8P9, LOXL1-AS1, UBL7, UBL7-DT, ARID3B, PPCDC, ENSG00000246877, ISL2, ZFAND6, MESD, LOC105370921, C15orf40, ENSG00000288850, SEC11A, ZNF710, U7, ZNF774, SLCO3A1, ENSG00000289017, ENSG00000259621, LINS1, CHSY1, MPG, SPSB3, LINC00921,
ENSG00000290183, ZNF597, IFT38, HMOX2, NMRAL1, LITAF, TXNDC11, ENSG00000262097, PDXDC1, ENSG00000261759, CCP110, THUMPD1, REXO5, NDUFAB1, GSG1L, AC020765.2, NFATC2IP, ZNF768, ENSG00000278922, ZNF764, PHKG2, MIR762HG, MIR4519, CTF1, FBXL19,
FBXL19-AS1, MYLK3, MMP2, MT1F, ARL2BP, RNU6-1110P, SETD6, ENSG00000289004, PDF, CYB5B, AARS1, ENSG00000260156, ENSG00000247324, ENSG00000279757, AC116667.1, TMEM170A, ENSG00000261717, KARS1, ENSG00000166848, CMIP, MPHOSPH6, ENSG00000261029, MBTPS1, ENSG00000260018, KIAA0513,
MIR5093, GSE1, FOXL1, MVD, SNAI3-AS1, ENSG00000224888, ENSG00000287351, GEMIN4, AC090617.3, MIR212, MIR132, AC090617.1, ENSG00000280280, P2RX5, P2RX5-TAX1BP3, AC091153.4, DERL2, MIS12, PITPNM3, WRAP53, TP53, CHD3, ZNF18, ENSG00000251537, AC005324.5,
LINC03227, ENSG00000263107, ALDH3A2, LOC101927018, NUFIP2, ENSG00000290928, SLFN13, ENSG00000275839, SNORA21, EIF1, ODAD4, MLX, AC100793.2, EZH1, NBR2, ENSG00000267340, LOC124904142, MIR2117HG, MIR2117, ENSG00000267334, PLEKHM1, RPRML, ENSG00000291209, ENSG00000263293, PRR15L,
NFE2L1, NFE2L1-DT, ENSG00000244649, LINC03057, PHB1, KAT7, DLX3, ENSG00000264914, ENSG00000290039, TRIM37, LOC124904039, ENSG00000278863, APPBP2, ENSG00000259349, TBX2, ENSG00000267280, LOC107985020, STRADA, SMURF2, RPL38, UNK, MIR4738, AC005837.4, LINC01979, CCDC40,
ENSG00000279692, MIR4740, P4HB, AC132872.1, CYBC1, FOXK2, COLEC12, TYMS, ENSG00000176912, MYL12A, ZBTB14, RALBP1, AFG3L2, SEH1L, ENSG00000283294, ENSG00000264345, KCTD1, ENSG00000265008, TPGS2, KIAA1328, LOC124904294, ZBTB7C, C18orf32, AC100778.3, MIR1539,
CXXC1, ALPK2, AKR1B10P2, CSNK1G2, PLEKHJ1, MIR6789, ZNF77, MFSD12, AC005786.2, ANKRD24, RPL36, ENSG00000289543, CD320, NFILZ, QTRT1, DNM2, MIR638, CARM1, ENSG00000267082, AC024575.1, PRKCSH, ODAD3, ZNF799, ENSG00000268744, ZNF443,
ENSG00000268870, RAD23A, GADD45GIP1, YJU2B, WIZ, ENSG00000269516, EPS15L1, MED26, ENSG00000141979, SMIM7, ENSG00000268790, RPL18A, AC010335.1, ZNF737, LINC00662, LINC02987, LINC00906, ZNF599, ZNF792, LGI4, LSR, LINC01531, ZFP30, DPF1, RPS16,
PSMC4, SNRPA, ACTMAP, TGFB1, DMAC2, ENSG00000213904, LYPD5, ZNF45, ENSG00000267173, ZNF285, ENSG00000236807, TRAPPC6A, IRF2BP1, ENSG00000269014, MIR3190, MIR3191, EHD2, PLA2G4C-AS1, KDELR1, CA11, MAMSTR, PLEKHA4, C19orf73, AP2A1, ENSG00000269352,
IL4I1, NUP62, ENSG00000287001, ZNF175, SIGLEC5, NDUFA3, OSCAR, LENG8-AS1, LENG8, PPP6R1, ZNF444, ZNF17, ZNF773, ZNF324B, ZNF446, AC012313.7, RPL23AP79, SH3YL1, TRAPPC12, AC010745.5, SDC1, RPS25P3, FAM228B, ENSG00000233747, MAPRE3-AS1,
SUPT7L, SLC4A1AP, PLB1, RNA5SP89, PPP1CB, MEMO1, SPAST, PRKD3, AC009229.2, SIX2, CALM2, MSH2, BCL11A, FAM161A, ENSG00000289247, CCT4, COMMD1, EHBP1, PPP3R1, ANKRD53, STAMBP, MRPL53, GCFC2, AC005034.6, COX5B,
TMEM131, EIF5B, AC007278.2, TTL, POLR1B, ACTR3, AC110769.2, LOC124907880, RNU4ATAC, ENSG00000265451, CLASP1, NIFK-AS1, TSN, SMPD4, MZT2B, FAM168B, LYPD1, MGAT5, DARS1, CXCR4, MBD5, FMNL2, SPC25, DYNC1I2, AC078883.2,
MAP3K20, HOXD8, IFT70B, RBM45, ITPRID2, ENSG00000260742, MFSD6, SF3B1, ENSG00000244301, ENSG00000290905, BARD1, SNHG31, CATIP, BCS1L, ZNF142, RETREG2, DNPEP, SERPINE2, TM4SF20, RAB17, FAM240C, DEFB127, DNAAF9, AP5S1, PANK2,
ENSG00000229539, CRLS1, MCM8-AS1, AL096799.1, SEL1L2, AL049794.2, ENSG00000237396, ENSG00000279322, ID1, ENSG00000289875, NECAB3, AL121906.1, PIGU, TGIF2, SACK1D, WFDC11, NCOA3, KRT18P4, CASS4, ENSG00000218018, LSM14B, ENSG00000289236, ENSG00000277496, RTEL1-TNFRSF6B, ENSG00000268858,
SOX18, AJ009632.2, USP25, ATP5PF, GABPA, APP-DT, NCSTNP1, AJ006995.1, HEMK2, CLDN8, ENSG00000289939, SETD4, ENSG00000236677, MX1, AP001625.2, PKNOX1, AGPAT3, ADARB1, PCNT, DGCR8, ENSG00000253823, ENSG00000228050, IGLVI-42, AC244250.1, ENSG00000253822,
ENSG00000235689, HPS4, AL008638.1, ENSG00000230051, LIMK2, IFT27, KCTD17, IL2RB, GCAT, APOBEC3C, SNU13, TTLL12, Z95331.1, AL031593.1, TUBGCP6, ENSG00000288871, ENSG00000251322, EGOT, LMCD1, ENSG00000227110, TADA3, ARPC4, ARPC4-TTLL3, BRK1, IRAK2,
IQSEC1, THRB, ENSG00000228791, CRTAP, UBP1, LRRFIP2, VILL, SCN5A, SLC25A38, ULK4, ZNF35, TMEM42, MIR564, ENSG00000232455, DHX30, MAP4, RPL17P16, SEMA3B, GNL3, LRTM1, ATXN7, MAGI1, DUX4L26, ZNF654, LOC128031834,
NSUN3, DHFR2, TBC1D23, AC129803.1, TRMT10C, CD47, GTPBP8, AC074044.1, GOLGB1, ENSG00000288868, UMPS, ENSG00000288713, ZNF148, ENSG00000289324, TPRA1, CPNE4, AC010207.1, SLC25A36, ENSG00000288585, RASA2, DIPK2A, PLSCR4, ENSG00000239265, LOC102724289, SLC33A1,
ENSG00000284952, LOC105374174, KPNA4, KRT8P12, PPM1L, AC131211.1, GOLIM4, PLD1, SOX2-OT, AC084211.1, ABCC5, POLR2H, DNAJB11, TBCCD1, ENSG00000289331, ENSG00000290021, RPL35A, CTBP1-AS, CTBP1, LETM1, PPP2R2C, MRFAP1, HS3ST1, ENSG00000287778, LDB2,
KCNIP4, ENSG00000250243, ENSG00000251182, UGDH, ATP10D, ENSG00000286294, DANCR, LOC107986281, ENSG00000251105, ENSG00000272969, POLR2B, RPL17P19, TMPRSS11A, TMPRSS11F, YTHDC1, ENSG00000162840, ENSG00000289942, RUFY3, CNOT6L, PRKG2-AS1, HPSE, DMP1-AS1, HERC5, EIF4E, AC019131.1,
LOC100507053, CYP2U1-AS1, HADH, ZGRF1, LARP7, ANKRD50, LARP1B, PGRMC2, LINC02615, AC078850.2, ENSG00000151611, ENSG00000288637, AC093849.3, FBXO8, CEP44, SDHA, CCDC127, ENSG00000286001, ENSG00000188002, SDHAP3, ROPN1L, ENSG00000250600, ENSG00000279450, ENSG00000279979, RAD1,
BRIX1, UGT3A2, NUP155, RICTOR, ENSG00000289196, ENSG00000251215, PRKAA1, ENSG00000288911, DEPDC1B, ENSG00000287434, ENSG00000251279, ENSG00000248288, ENSG00000248846, LINC02997, ENSG00000242602, ENSG00000272081, RNU6-680P, ARSB, CMYA5, SERINC5, FAM151B, FAM151B-DT, RASA1, ENSG00000249353, AC009126.1,
RIOK2, AC008883.3, PAM, MACIR, ENSG00000272523, ENSG00000289260, LOC285638, EPB41L4A-DT, AK3P4, SEMA6A, SEMA6A-AS2, DMXL1, SNCAIP, ENSG00000272139, SNX2, PPIC, ENSG00000249996, SPMIP10, LYRM7, RAPGEF6, FNIP1, ENSG00000273217, RAD50, VDAC1, AC008608.2,
SAR1B, PITX1, AC008406.3, VTRNA2-1, Vault-3, PCDHGA10, DIAPH1, ARAP3, HMHB1, GRPEL2, ENSG00000285736, HMGXB3, ANXA6, MIR378H, MIR3142HG, MAT2B, LINC01366, FBXW11, ENSG00000288799, ENSG00000270839, TMED9, CANX, LOC729707, LINC01962, AC008443.4,
NQO2-AS1, PAK1IP1, C6orf52, SYCP2L, H4C4, H2BC12, H2AC12, ZKSCAN4, ZKSCAN3, LINC00533, ENSG00000225173, ENSG00000237775, SNORD84, PPT2, PPT2-EGFL8, LOC100507547, ENSG00000285085, PSMB8, MIR6834, DEF6, MIR5690, OARD1, FOXP4, MRPS10, PEX39,
KLHDC3, XPO5, POLH, LRRC1, LRRC1-DT, MEI4, ENSG00000226455, ENSG00000220695, PREP, CDC40, ENSG00000217041, LAMA4, ENSG00000289925, FO393415.3, FRK, TRAPPC3L, CALHM5, RWDD1, ENSG00000289304, RNU6-253P, AL355581.1, TMEM200A, SNORD101, LOC128092253, MAP3K5,
HECA, HIVEP2, ESR1, SYNE1-AS1, IPCEF1, TIAM2, SRP72P2, LOC102724087, RPL37AP4, AL445307.1, LOC107986550, ENSG00000249852, DNAAF5, MAFK, GNA12, RPA3, UMAD1, ENSG00000283549, IGF2BP3, SKAP2, HOXA-AS3, ENSG00000233830, MTURN, CRHR2, HERPUD2,
HERPUD2-AS1, TMED4, AC004938.2, ADCY1, AC004869.2, AC005999.1, SEC61G, SEC61G-DT, LINC03006, SBDS, SBDSP1, RHBDD2, TMEM120A, HSPB1, YWHAG, LOC101927269, AC003991.1, PEX1, RBM48, PPP1R9A, PON2, DLX5, ZKSCAN1, ZNF3, LRCH4,
FBXO24, AC005086.2, AC004492.1, DLD, ZNF277, CAV2, CPED1, ZNF800, ATP6V1F, FLNC-AS1, TMEM209, ENSG00000273297, TRIM24, ZC3HAV1L, RNU4-74P, AC005692.1, GSTK1, ENSG00000286171, AC073140.2, AC073314.1, ZNF767P, ENSG00000290095, CNPY1, ESYT2, LINC00689,
CLN8, KBTBD11-OT1, RNU6-682P, ENSG00000269954, MIR3926-1, MIR3926-2, ENSG00000280453, AP006248.6, AC025062.3, NUDT18, TNFRSF10B, ADAM7, BNIP3L, UBXN8, PPP2CB, AC137579.2, ZNF703, FGFR1, ENSG00000289104, PLEKHA2, AC024451.4, MCM4, ENSG00000289275, BPNT2, ENSG00000285655,
MYBL1, SBSPON, RPL7, AC009812.1, LRRCC1, ENSG00000253553, RUNX1T1, NDUFAF6, CFAP418, RPL19P14, OSR2, ENSG00000253669, LINC00536, UTP23, AC068228.3, AC135166.1, WASHC5, ENSG00000253438, RPL32P20, ZFAT, ENSG00000291308, ZNF696, ENSG00000272172, AC105219.2, C8orf82,
ZNF251, AF235103.3, C8orf33, PUM3, ENSG00000289552, UHRF2, AL162386.2, BAG1, CREB3, TLN1, MIR6853, ZCCHC7, LOC105376034, EXOSC3, ENSG00000237557, AL451127.2, RFK, ENSG00000289440, LOC105376127, DAPK1, SECISBP2, IARS1, ZNF510, MSANTD3, ALDOB,
ENSG00000270982, RNU6-492P, SHOC1, ENSG00000259953, RGS3, ATP6V1G1, DELEC1, FBXW2, B3GALT9, ENSG00000229582, FPGS, AK1, TRUB2, COQ4, ZDHHC12, ENSG00000223478, ABL1, QRFP, RALGDS, GPSM1, INPP5E, EGFL7, ENSG00000272679, AL807752.3, TUBB4B,
NOXA1, AL672277.1, OFD1, CLTRN, ENSG00000285602, CA5BP1, CA5B, PHKA2, ENSG00000286724, ACOT9, XK, AL592164.2, HEPH, SNX12, PHKA1, LRCH2, UBE2A, NKAP, ENSG00000282933, C1GALT1C1, GRIA3, EOLA1, ENSG00000241489, EOLA1-DT, NSDHL,
MRPL20, ATAD3C, MIB2, AL691432.2, C1orf174, LINC01134, RPL22, ENSG00000228750, VAMP3, SLC45A1, MTOR-AS1, UQCRHL, CROCCP2, EMC1-AS1, ENSG00000240490, EIF4G3, HNRNPR, ASAP3, RCAN3, FAM76A, AL020997.5, SNHG3, PUM1, AL136115.2, HDAC1,
ZNF362, AL122010.1, ZMYM1, NCDN, AL591845.1, MRPS15, LOC100128362, AL391730.2, ATP6V0CP4, KDM4A, ENSG00000284989, ST3GAL3, ENSG00000236200, IFT25, FYB2, FGGY, ENSG00000236646, PGM1, CACHD1, LEPROT, RABGGTB, SNORD45C, ADGRL4, LMO4, GBP3,
AC099063.1, GBP6, RPL5, RSBN1, AL137856.1, DCLRE1B, AP4B1, DENND2C, ZNF697, RNVU1-31, LIX1L-AS1, RBM8A, ENSG00000280778, ENSG00000289565, RNVU1-7, RNVU1-22, RPRD2, MINDY1, PSMB4, CRCT1, LCEP1, KCNN3, THBS3, ASH1L, MSTO1,
LAMTOR2, TMEM79, SMG5, METTL25B, ISG20L2, LINC02772, F11R, UFC1, LRRC52-AS1, ENSG00000215838, TMCO1, UCK2, TIPRL, FMO4, CACYBP, LOC105371622, COP1, ENSG00000236021, AXDND1, TDRD5, ENSG00000230124, KIAA1614-AS1, IER5, ENSG00000289589, NPL,
AL096803.4, AL691515.2, RGS18, C1orf53, ENSG00000229747, LINC00862, PKP1, PPFIA4, ELK4, C1orf116, YOD1, CD55, SNX25P1, ESRRG, MTARC2, QRSL1P2, MIA3, EPHX1, GUK1, RAB4A-AS1, CCSAP, PGBD5, LOC124904544, AGT, C1orf198,
MAP3K21, TOMM20, FMN2, LINC02774, ENSG00000289439, CNST, NLRP3, PGBD2, DIP2C, AC025822.2, LINC00705, AKR1C4, ANKRD16, SFMBT2, NUDT5, SEPHS1, ENSG00000289585, RNA5SP301, LOC105376429, PTER, VIM, KIAA1217, THNSL1, ABI1, PARD3,
ENSG00000227313, ZNF25, ZNF25-DT, ZNF239, ZNF485, CAP1P2, AC245041.2, AC069547.2, AL589794.2, DKK1, PRKG1-AS1, MRPL35P2, ENSG00000277056, KIFBP, VPS26A, ENSG00000280166, ANXA7, PPP3CB, PPP3CB-AS1, AC018511.1, ZMIZ1, AC069540.2, LINC01520, ENSG00000271880, ENSG00000272734,
AL136982.7, IFIT3, CEP55, ALDH18A1, MARVELD1, BLOC1S2, SCD, TRIM8, ENSG00000272933, LINC02620, PDCD4, ENSG00000203497, HSPA12A, SLC18A2, LINC00867, INPP5F, ENSG00000282413, NSMCE4A, FAM24B-CUZD1, LOC124900609, PWWP2B, ZNF511, RIC8A, MIR6743, LOC124906938,
MUC5B, CTSD, TNNT3, MIR4687, OR51E2, OR51C1, MMP26, LOC124902623, TAF10, TRIM66, RPL27A, AC079296.2, ZBED5, ZBED5-AS1, PARVA, SOX6, ENSG00000270607, HTATIP2, ARL14EP, ARL14EP-DT, WT1, TRAF6, ENSG00000280331, LINC01499, LINC02741,
AC021573.1, ENSG00000254853, LPXN, AP000640.1, MS4A7, MS4A14, TMEM138, CYB561A3, ENSG00000255947, FADS3, INCENP, AP002793.1, AHNAK, MTA2, POLR2G, TMEM179B, AP001160.3, CHRM1-AS1, MACROD1, VEGFB, AP001453.1, CCDC88B, LOC102723878, CDC42BPG, ARL2,
ARL2-SNX15, CDC42EP2, SF3B2, SLC29A2, MIR6860, SSH3, RPS6KB2, NUDT8, LTO1, DHCR7, UVRAG, RAB30-DT, PCF11, PICALM, ENSG00000279836, ENSG00000280367, ENSG00000255039, CFAP300, CASP4, POGLUT3, ZW10, AP003174.2, ENSG00000235910, KMT2A, CENATAC,
HMBS, DPAGT1, LOC107984399, ZNF202, ENSG00000290080, OR8X1P, ROBO3, ROBO4, DCPS, ARHGAP32, LOC105369595, LINC00942, WNT5B, ENSG00000203648, FOXM1, RHNO1, AC005908.2, PRMT8, CRACR2A, PARP11, ENSG00000272921, AKAP3, NDUFA9, ENSG00000255639, AC005906.2,
VAMP1, ZNF384, ENSG00000289303, COPS7A, ENSG00000288814, PEX5, AC018653.1, ENSG00000277705, ETV6, MANSC1, DUSP16, AC008115.2, H4C16, WBP11, C12orf60, ENSG00000255727, RERG, PYROXD1, AC019209.3, AC022509.3, CCDC91, AC022364.1, ENSG00000257599, OVOS2P, PUS7L,
IRAK4, SLC38A2, ENSG00000257906, PFKM, KMT2D, MCRS1, AQP6, SMARCD1, CSRNP2, DAZAP2, SCN8A, CALCOCO1, HOXC13, ENSG00000273046, ENSG00000144785, CNPY2, SPRYD4, BAZ2A, PTGES3, CTDSP2, GNS, ENSG00000288591, MSRB3, SLC35E3, ZFC3H1,
THAP2, AC025257.1, ENSG00000258077, NAP1L1, ZDHHC17, AC130415.1, UBE2N, NR2C1, VEZT, ENSG00000289437, CDK17, ENSG00000251844, SLC25A3, IKBIP, BLTP3B-DT, SPIC, RNU6-101P, ENSG00000257994, TMEM263, C12orf76, RNFT2, SIRT4, OGFOD2, ENSG00000256028, ARL6IP4,
RILPL2, LOC124903045, ENSG00000256292, ENSG00000280217, EP400, PGAM5, GOLGA3, ZMYM5, ZDHHC20, LOC124903135, RNU6-63P, FRY, ENSG00000234535, RGCC, ENSG00000280357, LRRC63, SUCLA2, NUDT15, RCBTB1, AL137060.3, DHRS12, ENSG00000231856, ATP7B, ALG11, PCDH9,
ENSG00000261553, ENSG00000289887, ABCC4, MIR623, MIR8073, GRTP1-AS1, TMEM255B, CCNB1IP1, KLHL33, ENSG00000259060, ZNF219, TMEM253, RPGRIP1, CHD8, TRAJ43, TRAJ42, TRAJ41, TRAJ31, NRL, TM9SF1, ENSG00000288820, CBLN3, AL136298.1, SLC25A21, SLC25A21-AS1,
PNN, PNN-AS1, DORIP1, ENSG00000258633, ENSG00000258746, GNPNAT1, GNPNAT1-DT, GCH1, KTN1-AS1, AP5M1, EXOC5, PSMA3, PPP2R5E, ENSG00000261242, SYNE2, PLEKHG3, CHURC1-FNTB, CHURC1, FNTB, FUT8, ENSG00000276116, RDH11, RN7SL108P, AL121820.2, ENSG00000289626,
SLC10A1, RBM25, MIDEAS, COQ6, FAM161B, ENSG00000289918, NRXN3, AL136501.1, TTC8, AL357093.1, RPS6KA5, FBLN5, SERPINA1, DICER1, AL356017.1, VRK1, EVL, LOC124903420, SNORD114-20, MIR543, RCOR1, KLC1, AL049840.4, IGHVIII-47-1, AC023310.4,
MKRN3, GABRG3, MTMR10, ENSG00000259720, LOC124900367, ENSG00000259665, AC020658.5, INAFM2, PHGR1, C15orf62, DNAJC17, ZFYVE19, VPS18, INO80, MAPKBP1, LOC105370792, CAPN3, TTBK2, MAPDA, LCMT2, TP53BP1, SERF2, AC051619.7, AC092078.1, RN7SL494P,
GABPB1, GABPB1-IT1, ENSG00000244879, USP8, ENSG00000273674, AC020891.1, LEO1, ENSG00000287500, DNAAF4, DNAAF4-CCPG1, LIPC-AS1, AC092757.2, AC107241.1, HERC1, DPP8, DENND4A, RAB11A, AC116913.1, ZWILCH, RPL4, LINC01169, RNU6-1, KIF23-AS1, HEXA, HEXA-AS1,
ENSG00000260729, CD276, SEMA7A, NEIL1, ENSG00000275645, ENSG00000187812, ENSG00000291009, SCAPER, ENSG00000259652, SH2D7, CHRNA5, MORF4L1, MTHFS, AC015871.7, ENSG00000279719, AC023302.2, RPS17, ENSG00000278013, ENSG00000284803, AP3B2, WHAMM, HOMER2, ENSG00000259544, KLHL25, LOC105371031,
MESP2, AP3S2, ZNF710-AS1, IQGAP1, FAM174B, RGMA, LOC105370987, ENSG00000280048, ENSG00000280291, NR2F2, ENSG00000259341, FAM234A, METTL26, RHOT2, AL133297.1, LOC105371046, NUBP2, MLST8, SRRM2-AS1, GLIS2, ROGDI, AC087190.2, NUBP1, ENSG00000289073, PRM2,
XYLT1, IQCK, OTOA, NSMCE1-DT, SGF29, SPNS1, ENSG00000261067, FBRS, ZNF843, ENSG00000260341, AC018558.2, VPS35, ORC6, GPT2, PHKB, ITFG1, ENSG00000260057, ENSG00000245694, ENSG00000279030, GNAO1, GNAO1-DT, KIFC3, USB1, ZNF319, AC009118.1,
CNOT1, CMTM3, CBFB, TRADD, E2F4, RIPOR1, DPEP2, NFATC3, TANGO6, ENSG00000279123, CALB2, ZNF19, DHODH, LOHAN2, AC092130.1, AC099524.1, COTL1, ENSG00000289551, AC092275.1, LINC00304, ENSG00000197912, DEF8, DBIL5P, ENSG00000262791, ENSG00000263050,
ENSG00000279040, RAP1GAP2, ZZEF1, PSMB6, ZFP3, ZFP3-DT, TXNDC17, KIAA0753, LOC122526780, ENSG00000267047, ENSG00000267532, NEURL4, ENSG00000224647, CD68, DNAH2, ENSG00000288929, CYB5D1, ALOXE3, AC135178.4, RPL26, ENSG00000263809, ENSG00000288750, ELAC2, ENSG00000260328, AC104024.3,
MPRIP, AC104024.4, COPS3, DRC3, PRPSAP2, ENSG00000289213, AC068418.2, LINC02693, TRAF4, AC010761.2, ENSG00000263709, RPL9P30, GOSR1, EVI2B, MYO1D, CCT6B, ZNF830, SLFN5, AC022916.1, SLFN12, ENSG00000267359, AP2B1, RASL10B, TAF15, ACACA,
CDC6, RARA-AS1, ENSG00000266208, RNA5SP441, ENSG00000291165, KRTAP1-5, KRTAP2-3, CNP, DHX58, ATP6V0A1, HSD17B1-AS1, LOC124904146, RNU6-406P, DHX8, DUSP3, ENSG00000267604, HDAC5, TMUB2, ASB16-AS1, GRN, HEXIM2-AS2, ENSG00000267278, SP6, CALCOCO2, UBE2Z,
PDK2, XYLT2, ENSG00000263096, AC015813.1, RAD51C, TEX14, IGBP1C, RNFT1, RNFT1-DT, BCAS3, BRIP1, MARCHF10-AS1, ENSG00000270870, HELZ, ENSG00000266473, ARSG, AC097641.2, AC137735.2, LLGL2, SMIM5, MRPL38, ZACN, SNHG20, SCARNA16, MIR6516,
AC111182.1, LOC400622, AC100791.3, SLC38A10, RENO1, ACTG1, AC139530.1, ENSG00000262660, MRPL12, NDUFV2-AS1, CEP76, RNMT, MIMS1, LINC01443, ABHD3, AC011731.1, LINC01915, AC007996.1, ENSG00000265888, TRAPPC8, MAPRE2, ZNF532, AC064801.1, SERPINB7, AC090398.2,
ZNF407-AS1, AC091027.3, NFATC1, RBFA, AC090360.1, BSG, ENSG00000267751, PTBP1, AC012615.4, SPPL2B, LSM7, THOP1, HSD11B1L, MICOS13, CATSPERD, ARHGEF18, ZNF558, MBD3L1, AC008734.2, ZNF562, FBXL12, ANGPTL6, SWSAP1, EPOR, ENSG00000230310,
IER2, PODNL1, PKN1, ADGRE2, AKAP8, AC005785.1, MIR1470, DDA1, PGLS, PGLS-DT, KXD1, ZNF536, AC005597.1, DPY19L3, DPY19L3-DT, NUDT19, ENSG00000267475, ENSG00000269811, ENSG00000279971, ZNF181, AC020910.5, FXYD1, ENSG00000279619, ENSG00000288942, USF2,
CAPNS1, ZNF565, ZNF383, YIF1B, ZNF780A, AC005614.1, ENSG00000269749, CCDC97, LOC105372401, CIC, PVR, LOC124900431, TOMM40, ENSG00000267282, QPCTL, SNRPD2, FOXA3, AC008622.2, ELSPBP1, CYTH2, LOC105372430, MED25, C19orf48P, KLK3, KLK10,
KLK14, ENSG00000269253, MIR8074, ZNF321P, ZNF816, ZNF816-ZNF321P, ZNF765, MIR518F, MIR520B, LENG9, AC010327.5, AC010327.7, ZNF581, ZNF582, ZNF582-DT, ZNF304, AC005261.2, ZNF134, ZNF587, AC144450.1, EIPR1, RNASEH1, RNASEH1-DT, ENSG00000286905, AC099344.2,
LINC01376, LDAH, LOC107985792, UBXN2A, NCOA1, EIF2B4, SNX17, ENSG00000270846, TRMT61B, AC105398.1, YPEL5, AC109642.1, YIPF4, TTC27, RNA5SP91, ENSG00000252804, LRPPRC, ENSG00000288707, RPL36AP14, RN7SKP119, LOC100129434, SANBR, RNU6-1145P, WDPCP, LGALSL,
ENSG00000223935, RAB1A, AC007403.1, GMCL1, PAIP2B, RNU6-105P, MTHFD2, WDR54, ENSG00000159239, C2orf81, CAPG, RMND5A, RNF103-CHMP3, SEMA4C, MGAT4A, ENSG00000288948, AC108051.1, LINC01102, LINC01159, ENSG00000290119, GCC2-AS1, AC114776.1, SLC35F5, EPB41L5, RALB,
NIFK, ERCC3, AC068282.1, UGGT1, ENSG00000289982, AC018678.1, LINC01818, RIF1, IFIH1, GCA, BBS5, ENSG00000251569, CYBRD1, SLC25A12, ATP5MC3, ENSG00000237380, FKBP7, ENSG00000237877, ZC3H15, ZSWIM2, TFPI, TMEFF2, SATB2, RNU6-651P, FZD5,
LOC100533727, KANSL1L, AC006994.2, TNS1-AS1, ATG9A, DES, AC073641.1, RHBDD1, RNA5SP121, ENSG00000289018, PTMA, AC097713.1, MIR6811, RAB17-DT, ASB1, PSMF1, AL110114.1, RAD21L1, FKBP1A, ENSG00000274322, MIR6869, CDC25B, CENPB, SLX4IP, BTBD3,
SPTLC3, TASP1, RRBP1, AL160411.1, RBBP9, LINC00652, LCDR, CFAP61, ABHD12, ENSG00000236542, ENSG00000175170, PXMP4, MYH7B, GSS, LOC124900460, TGIF2-RAB5IF, SAMHD1, MROH8, MANBAL, LOC100287792, SRSF6, ENSG00000288000, IFT52, Z98752.4, EPPIN,
EPPIN-WFDC6, CTSA, NEURL2, AL121888.1, DDX27, ZNFX1, ZFAS1, SNORD12C, ENSG00000277830, PEDS1, PMEPA1, PRPF6, TCEA2, ASMER1, ENSG00000244676, BACH1-IT1, TIAM1, MIS18A, TTC3, C2CD2, ZNF295-AS1, UMODL1-AS1, NDUFV3, PCBP3, LOC101928796,
ENSG00000227438, MCM3AP, YBEY, C21orf58, PRMT2, AC007064.2, PEX26, AC016027.1, ENSG00000288683, RPL8P5, MED15, ENSG00000284130, BCRP2, ENSG00000289564, PRAME, PRAME-AS, SRRD, MN1, ZMAT5, UQCR10, MTMR3, PES1, Z82198.1, MRPS16P3, BAIAP2L2
